Organism: Caenorhabditis elegans
Source: Gene Ontology annotations
Aspect: molecular function
Evidence codes: IEA electronic annotation; ISS sequence or structural similarity

Genes annotated directly (1):
- adal-1 (Adenosine deaminase-like protein): enables, ISS; IEA

GO term: N6-methyl-AMP deaminase activity
Catalysis of the reaction: H+ + H2O + N6-methyl-AMP = IMP + methylamine. Can also use N6-methyl-dAMP as a substrate.
Identifier: GO:0062154
Synonyms: MAPDA; N6-mAMP deaminase activity; N6-methyl-AMP/dAMP aminohydrolase
Parent terms: is a deaminase activity
